HP_ABNORMAL_FETAL_SKIN_MORPHOLOGY
Homo sapiens, MSigDB 2026.2.Hs, Human Phenotype Ontology

Abnormal fetal skin morphology. Any structural anomaly of the skin of the fetus or newborn. Terms in this subhierarchy are restricted to findings that can only be observed in the prenatal period. Other HPO terms can also be used to describe fetal phenotypes. []

Exact source: HP:0025723

Members (21):
ADA, ALG9, CHD7, DCLRE1C, FLG, GBA1, HLCS, IL2RG, IL7R, MRPS22, NUDCD3, PSMB10, RAG1, RAG2, RMRP, SLC27A4, SNAPIN, STS, TGM1, THOC2, TWIST2
